microRNA set: LAT2
Species: Homo sapiens
Database: miEAA, NPInter mature

microRNAs (9):
hsa-miR-1539, hsa-miR-3199, hsa-miR-542-3p, hsa-miR-199a-3p, hsa-miR-3149, hsa-miR-199b-3p, hsa-miR-1262, hsa-miR-3133, hsa-miR-140-3p
